regulation of response to wounding
Homo sapiens, Harmonizome dataset GO Biological Process Annotations 2025

Any process that modulates the frequency, rate or extent of response to wounding. (Gene Ontology, GO_1903034)

Link: http://amigo.geneontology.org/amigo/term/GO:1903034
Set type: biological process
Association: gene-biological process associations from curated gene annotations
Measurement: association by literature curation

Genes (9):
- CADM4 (cell adhesion molecule 4)
- PLAU (plasminogen activator, urokinase)
- IL10 (interleukin 10)
- SRSF6 (serine and arginine rich splicing factor 6)
- TNFRSF12A (TNF receptor superfamily member 12A)
- CRK (CRK proto-oncogene, adaptor protein)
- VIL1 (villin 1)
- ALOX5 (arachidonate 5-lipoxygenase)
- STK24 (serine/threonine kinase 24)
